Organism: Danio rerio
Source: ZFIN single-gene phenotypes, by affected structure or process
Aspect: biological process

Genes whose perturbation gives this phenotype (3):
- pdgfra (platelet-derived growth factor receptor, alpha polypeptide): (process quality) pdgfra<smh1300Gt/smh1300Gt> (TU) ZDB-PUB-170209-18
- tnnc1a (troponin C type 1a (slow)): (disrupted) tnnc1a<m656/m656> ZDB-PUB-101011-50
- dre-mir-138 (microRNA 138): (disrupted) AB + MO1-dre-mir-138 ZDB-PUB-081114-21

Further genes annotated to more specific terms (5):
rbx1, cemip2, ltbp3, wwtr1, tnni1b

Phenotype: cardiac ventricle development
The process whose specific outcome is the progression of a cardiac ventricle over time, from its formation to the mature structure. A cardiac ventricle receives blood from a cardiac atrium and pumps it out of the heart.
Identifier: GO:0003231
Parent terms: is a cardiac chamber development
Child terms with annotated genes: cardiac ventricle morphogenesis (5)
